# PMC8335898-12864 2021 7904 MOESM12 ESM.xlsx-up Fts1 Vs Fs1-Unnamed 13

Organism: Homo sapiens
Source: Enrichr library Rummagene signatures
Set type: gene sets mined from supplementary tables of open-access papers
Resource: https://rummagene.com/

Labelled up (28):
- APTX (aprataxin)
- ARHGEF2 (Rho/Rac guanine nucleotide exchange factor 2)
- BOD1L1 (biorientation of chromosomes in cell division 1 like 1)
- BRD2 (bromodomain containing 2)
- CFDP1 (chromatin remodeling protein CFDP1)
- FOXO3 (forkhead box O3)
- GFPT1 (glutamine--fructose-6-phosphate transaminase 1)
- INPPL1 (inositol polyphosphate phosphatase like 1)
- KRT2 (keratin 2)
- LIMA1 (LIM domain and actin binding 1)
- MAGI1 (membrane associated guanylate kinase, WW and PDZ domain containing 1)
- NR0B2 (nuclear receptor subfamily 0 group B member 2)
- NTNG2 (netrin G2)
- PBRM1 (polybromo 1)
- RPS4X (ribosomal protein S4 X-linked)
- RPSA (ribosomal protein SA)
- RPSA2 (ribosomal protein SA 2)
- RTL1 (retrotransposon Gag like 1)
- SAT1 (spermidine/spermine N1-acetyltransferase 1)
- SOCS6 (suppressor of cytokine signaling 6)
- SON (SON DNA and RNA binding protein)
- SRSF6 (serine and arginine rich splicing factor 6)
- TMSB4X (thymosin beta 4 X-linked)
- TPT1 (tumor protein, translationally-controlled 1)
- TPT1P8 (TPT1 pseudogene 8)
- TUBA1A (tubulin alpha 1a)
- WAPL (WAPL cohesin release factor)
- ZBTB18 (zinc finger and BTB domain containing 18)

Study: PMC8335898
